Gene set: collagen type ii trimer
Species: Homo sapiens
Database: Harmonizome dataset COMPARTMENTS Text-mining Protein Localization Evidence Scores
Description: A collagen homotrimer of alpha1(II) chains; type II collagen triple helices associate to form fibrils. (Gene Ontology, GO_0005585)
Set type: cellular component
Association: protein-cellular component associations from automated text-mining of biomedical literature
Measurement: association by text-mining

Genes (154):
ACAN, SOX9, COL2A1, MMP13, COMP, COL10A1, TGFB3, IVD, BMP2, TGFB1, MMP3, DCN, BGLAP, BGN, IGF1, IHH, VCAN, ADAMTS5, CHAD, FGF2, SPP1, BMP7, SOX6, MATN1, MMP1,
CD44, SOX5, RUNX2, ITGA10, ALPG, ALPL, ALPP, IL1B, BMP6, IBSP, TGFB2, COL1A1, FN1, FOXF1, ADAMTS4, PRG4, GDF5, FMOD, MIA, THY1, PAX1, ADAMTS3, FGFR3, TNMD, TIMP1,
CD4, NCF1, PTHLH, MMP9, NPR2, RPS19, TNF, SPARC, DDR2, MMP2, NOG, IL17A, BMP4, CD34, FOXP3, INS, SHOX2, WNT7A, TNC, HAS2, PTH, HLA-DRB4, SRY, CD200, PTN,
FRZB, PTGS2, TSPO, RCOR2, CTSK, GPANK1, COL9A1, HAPLN1, MIR98, FCGR2B, ALX1, MCAM, CYP27B1, FGF1, SMARCD3, PTPN22, FGF18, MMP8, CHI3L1, NPPC, GPC3, OSM, TAC4, MMP14, IGHA1,
HIF1A, SMAD2, COL11A2, IL1A, HOXA11, COL11A2P1, COL1A2, COL3A1, CTHRC1, OPTC, ZC3HC1, PDGFB, ANXA5, ESRP1, VEGFA, MUSTN1, TGFBR2, ANGPTL2, PTH2R, MUL1, LPL, WNT1, FGF6, TNNI2, CDH2,
IL10, FRK, ITGA1, GSPT1, CASP3, DPT, SCX, DLX5, TRPS1, OPLAH, ITGB1, IER3, TIMP3, PRG1, WNT5A, CCL2, VIL1, NOTCH1, HRH2, SP7, HRH4, IL1RN, TNFRSF1A, PTH1R, CDH11,
CRP, C1QA, SOCS2, GAPDH
